exon-exon junction complex binding
Bos taurus, Gene Ontology annotations

Binding to an exon-exon junction complex, a protein complex deposited by the spliceosome upstream of messenger RNA exon-exon junctions. The exon-exon junction complex provides a binding platform for factors involved in mRNA export and nonsense-mediated mRNA decay.

Identifier: GO:1990448
Synonyms: EJC binding
Parent terms: is a protein-containing complex binding
Aspect: molecular function
Evidence codes: IEA electronic annotation; ISS sequence or structural similarity

Genes annotated directly (1):
- CPSF6 (cleavage and polyadenylation specific factor 6): enables, IEA; ISS
